Organism: Saccharomyces cerevisiae S288C
Source: Gene Ontology annotations
Aspect: molecular function
Evidence codes: IDA direct assay

Genes annotated directly (1):
- HAM1 (nucleoside triphosphate pyrophosphohydrolase HAM1): enables, IDA PMID:17090528; IDA PMID:22531138

GO term: dGTP diphosphatase activity
Catalysis of the reaction: dGTP + H2O = dGMP + H+ + diphosphate.
Identifier: GO:0036217
Synonyms: 2'-deoxyguanosine 5'-triphosphate diphosphohydrolase; dGTP pyrophosphatase activity
Parent terms: is a nucleoside triphosphate diphosphatase activity
